GO term: nerve growth factor receptor activity
Species: Mus musculus
Database: Gene Ontology annotations
Description: Combining with nerve growth factor (NGF), to prevent apoptosis in neurons and promote nerve growth, or to initiate a change in cell activity.
Identifier: GO:0010465
Synonyms: beta-nerve growth factor receptor activity; NGF receptor activity
Parent terms: is a neurotrophin receptor activity
Aspect: molecular function
Evidence codes: IEA electronic annotation; ISO sequence orthology; ISS sequence or structural similarity

Genes annotated directly (2):
- Ntrk1 (neurotrophic tyrosine kinase, receptor, type 1): enables, ISS; IEA; ISO
- Sort1 (sortilin 1): enables, ISO
